Organism: Homo sapiens
Source: Gene Ontology annotations
Aspect: biological process
Evidence codes: IDA direct assay; IEA electronic annotation; IMP mutant phenotype; ISS sequence or structural similarity

Genes annotated directly (7):
- KEAP1 (kelch like ECH associated protein 1): involved in, IDA PMID:15601839
- GGT7 (gamma-glutamyltransferase 7): involved in, IMP PMID:25884624
- MT-RNR2 (mitochondrially encoded 16S RNA): involved in, IDA PMID:32923762
- MACROH2A1 (macroH2A.1 histone): involved in, IMP PMID:23022728
- MCTP1 (multiple C2 and transmembrane domain containing 1): involved in, ISS; IEA
- USP25 (ubiquitin specific peptidase 25): involved in, IDA PMID:37339955
- RBX1 (ring-box 1): involved in, IDA PMID:11027288

Further genes annotated to more specific terms (1):
MIR132

GO term: negative regulation of response to oxidative stress
Any process that stops, prevents or reduces the frequency, rate or extent of response to oxidative stress.
Identifier: GO:1902883
Synonyms: down regulation of response to oxidative stress; down-regulation of response to oxidative stress; downregulation of response to oxidative stress
Parent terms: is a negative regulation of response to stimulus; is a regulation of response to oxidative stress
Regulates: negatively regulates response to oxidative stress
Child terms with annotated genes: negative regulation of cellular response to oxidative stress (1)
